normal protein targeting to vacuole
Schizosaccharomyces pombe, PomBase single-locus phenotype annotations

A cellular process phenotype observed in the vegetative growth phase of the life cycle in which protein targeting to the vacuole is normal (i.e. indistinguishable from wild type).

Identifier: FYPO:0001423
Synonyms: normal protein targeting to vacuole during vegetative growth; normal vacuolar protein sorting
Parent terms: is a normal vacuolar transport

Genes whose perturbation gives this phenotype (8):
- cpy1 (vacuolar carboxypeptidase Y): cpy1(S661A) (amino_acid_mutation, Not assayed or wild type, Enzyme assay data) PMID:9209031
- dsc1 (ubiquitin-protein ligase E3): dsc1delta (deletion, microscopy) PMID:21504829
- dsc2 (Dsc E3 ligase complex subunit Dsc2): dsc2delta (deletion, microscopy) PMID:21504829
- dsc3 (protein dsc3): dsc3delta (deletion, microscopy) PMID:21504829
- dsc4 (DSC E3 ubiquitin ligase complex subunit Dsc4): dsc4delta (deletion, microscopy) PMID:21504829
- SPOM_SPBC1709.03 (uncharacterized protein): vps3844-T418* (partial_amino_acid_deletion, Not assayed or wild type, Substance quantification) PMID:39477503; vps3844-delta25-318 (partial_amino_acid_deletion, Not assayed or wild type, Substance quantification) PMID:39477503; vps3844delta (deletion, cell growth assay) PMID:39477503
- vps1 (dynamin family protein Vps1): vps1delta (deletion, microscopy) PMID:19643199
- vsl1 (SNARE protein Vam7): vsl1delta (deletion, Substance quantification) PMID:25378562
